Organism: Mus musculus
Source: CellMarker 2.0
Tissue: Tendon
Condition: normal

Marker genes (6):
- Col9a3 (collagen, type IX, alpha 3): experiment (PMID 33448926)
- Runx3 (runt related transcription factor 3): experiment (PMID 33448926)
- Col2a1 (collagen, type II, alpha 1): experiment (PMID 33448926)
- Sox9 (SRY (sex determining region Y)-box 9): experiment (PMID 33448926)
- Foxc1 (forkhead box C1): experiment (PMID 33448926)
- Acan (aggrecan): experiment (PMID 33448926)

Cell type: Chondrocyte, Tendon
Cell Ontology: CL:0000138
Papers: Bi-fated tendon-to-bone attachment cells are regulated by shared enhancers and KLF transcription factors. eLife 2021 (PMID 33448926)
